# calcium channel inhibitor activity

Organism: Xenopus laevis
Source: Gene Ontology annotations
Aspect: molecular function
Evidence codes: ISA sequence alignment

Binds to and stops, prevents, or reduces the activity of a calcium channel.

Genes annotated directly (1):
- fkbp1a.L (FKBP prolyl isomerase 1A L homeolog): enables, ISA PMID:11341768

Identifier: GO:0019855
Parent terms: is a calcium channel regulator activity; is a ion channel inhibitor activity
